microRNA set: negative regulation of sodium ion import across plasma membrane (GO:1903783)
Species: Homo sapiens
Database: miEAA, GO Annotations mature

microRNAs (2):
hsa-miR-24-3p, hsa-miR-448
